Set: Menetrier disease
Species: Homo sapiens
Database: Enrichr library Rare Diseases GeneRIF ARCHS4 Predictions
Set type: genes associated with a disease
Resource: https://www.ncbi.nlm.nih.gov/gene/about-generif

Genes (200):
METRNL, PIP5K1C, SUN2, ARHGAP31, PARP10, ZYX, ZMIZ2, TTYH3, SPSB1, FURIN, MYO9B, MAFK, PSAP, XAB2, ARFGAP1, TNRC18, DOT1L, CD4, CSNK1G2, RELB, MAN2C1, MAPKAPK2, SIGLEC1, DCAF15, ZNF316,
SBNO2, TNFRSF14, LRP1, PLEKHO1, SKI, ARAP1, CD81, NCOR2, AMPD3, LRP10, CHMP4B, RAPGEF1, SH3BP1, SNRNP70, TRIP10, PPP1R18, SIN3B, TYK2, TPCN1, ARHGEF11, ELF4, EFHD2, MAP3K11, MXD4, RALGDS,
CHPF2, SPHK1, ATXN7L3, LAMP1, PRR12, CLASRP, SCAF1, HDAC10, ZC3H12A, CIC, TNIP1, AP5Z1, BCL3, PNPLA6, PLAUR, FBRS, MAN2B1, MICALL1, EHD1, SOCS3, ARL8A, ELL, TAOK2, NFKB2, IL1RN,
GNAI2, PPARD, TNFAIP2, SBF1, VASP, REXO1, ABHD17A, ADORA2A, NIPAL4, FCGRT, TYMP, TNFRSF1B, TMBIM1, GAA, MED25, PTPN23, NUCB1, MAP7D1, PRKCD, FOSL2, SLC49A3, USF2, CRTC2, UPF1, IER3,
RNF19B, PILRA, SLC15A3, STK40, LENG8, BCL9L, OGFR, INPPL1, MOGS, SDF4, KDM6B, GNB2, INF2, MSC, MGAT1, TMEM127, KMT2B, C1QC, RAB7B, CTSZ, PHRF1, MINK1, CXCL3, DNM2, MAP3K6,
CCR5, SEPTIN9, MLLT6, INTS1, TMEM63B, SRC, ERF, ARHGEF2, ANAPC2, LILRB2, PLXND1, PIK3R5, WDTC1, UNC93B1, RXRA, RAB35, PPP1R12C, MMP14, PLXNB2, TRIM25, TOM1, PFKFB3, EHBP1L1, PXN, PLEKHO2,
TFE3, STAT6, MOB3C, TCIRG1, NECTIN2, ZNF865, MYH9, AP5B1, ICAM1, ZNF710, PIM3, FLII, GRN, LMF2, HELZ2, GRAMD1A, SIRPA, CD68, HCK, HDAC7, TAF1C, EML3, TMEM259, WDR81, GPR84,
CTDSP1, ABCD1, CLCN7, ZSWIM8, NINJ1, TRIM8, PML, STAB1, EMILIN2, TRAF1, SPI1, GAK, TICAM1, FLNA, SYMPK, MMP19, OSCAR, LAMB2, ENGASE, GRINA, CEBPB, TLN1, PLEKHM2, NOTCH1, AKT1
